# infantile parkinsonism-dystonia 2

Organism: Caenorhabditis elegans
Source: Alliance of Genome Resources disease annotations
Evidence codes: IEA electronic annotation

A movement disease characterized by parkinsonism, dystonia, poor fine motor skills, and autonomic dysfunction including abnormal sweating, cold extremities, and poor sleep that has material basis in homozygous mutation in the SLC18A2 gene on chromosome 10q25.3.

Associated genes (1):
- cat-1 (Major facilitator superfamily (MFS) profile domain-containing protein): implicated via orthology, IEA based on SLC18A2 (Hsa)

Identifier: DOID:0070490
Synonyms: brain dopamine-serotonin vesicular transport disease; brain monoamine vesicular transport disease; PKDYS2; SLC18A2-RELATED CONDITION
Parent terms: is a autosomal recessive disease; is a dopamine transporter deficiency syndrome
